Transcription factor: BHLHE40 (basic helix-loop-helix family member e40) (part 4 of 6)
Species: Homo sapiens
Database: UniBind robust binding sites
Method: ChIP-seq peaks with a well-placed motif match, within 1000 bases of a transcription start site; from most of the collection's experiments

Genes with a site, most supported first, continued:
MAPKBP1 PLA2G4E-AS1 TMEM87A GANC SNAP23 TUBGCP4 ZSCAN29 PDIA3 CATSPER2P1 GOLM2 ENSG00000289277 EIF3J EIF3J-DT SPG11 TRIM69 GATM AC025580.3 DTWD1 FAM227B TMOD3 LEO1 MYO5C MYO5A ENSG00000230183 SLTM
ENSG00000259564 C2CD4A TLN2 ENSG00000259498 RPS27L HERC1 AC069368.2 SLC51B PDCD7 CILP HACD3 ENSG00000259347 MAP2K5-DT RPLP1 TLE3 UACA THSD4 CT62 SCAMP2 MAN2C1 ENSG00000260274 PTPN9 SNX33 RCN2 SH2D7
CIB2 TMED3 ENSG00000260836 FSD2 RAMAC TM6SF1 AC024270.5 SH3GL3 WDR73 SEC11A ZNF592 AKAP13 MIR7706 IDH2 ENSG00000259685 NGRN ENSG00000275674 FURIN FES SV2B AC127520.1 FAM174B ENSG00000259275 AC087477.5 AC015660.5
LINS1 ENSG00000259579 LRRK1 ALDH1A3-AS1 AC090907.3 TARS3 HBA1 ENSG00000290010 HBQ1 ARHGDIG PGAP6 RPL23AP5 DECR2 RAB11FIP3 AL023881.1 MIR5587 RAB40C JMJD8 LMF1-AS1 ENSG00000260702 UBE2I-AS1 UBE2I AC120498.9 BAIAP3 CRAMP1
IFT140 E4F1 ECI1 RNPS1 ENSG00000260778 ELOB AC092117.1 TNFRSF12A AC025283.2 NAA60 ZNF597 SLX4 DNASE1 CREBBP ADCY9 ENSG00000280063 DNAJA3 DNAAF8 ANKS3 EEF2KMT CARHSP1-DT NUBP1 ENSG00000289073 ENSG00000263179 RMI2
ENSG00000260488 ENSG00000175604 AC109597.2 PKD1P6 AC126763.1 MIR3180-4 XYLT1 COQ7 COQ7-DT TMC5 VPS35L GPRC5B ENSG00000263237 CRYM SMG1P3 RRN3P1 CDR2 UBFD1 EARS2 PLK1 TNRC6A SLC5A11 LINC02175 ENSG00000261045 KDM8
NSMCE1 IL21R LOC100128079 SBK1 LOC124903670 SGF29 AC020765.2 AC145285.3 TUFM RABEP2 ENSG00000198106 ENSG00000289029 SLC7A5P1 ENSG00000288632 AC009133.4 PRRT2 ENSG00000238045 ENSG00000280893 ENSG00000281348 YPEL3 YPEL3-DT CORO1A ZNF48 DCTPP1 ZNF747
ENSG00000260678 PRR14 BCL7C MIR762 AC135048.2 PRSS36 FUS AC026471.3 KRABD5 ENSG00000260909 ENSG00000260782 DNAJA2 DNAJA2-DT PHKB ITFG1 LOC105371240 HEATR3 ENSG00000259843 CYLD BBS2 MT2A NUP93 NUP93-DT CFAP69P1 ENSG00000279803
CIAPIN1 COQ9 DOK4 MMP15 CSNK2A2 CFAP263 ENSG00000260851 AC010542.4 RRAD CES4A HSD11B2 AC009061.1 EDC4 PSMB10 DUS2 DDX28 ESRP2 PLA2G15 CDH3 HAS3 SNTB2 NOB1 PDXDC2P-NPIPB14P PDXDC2P ENSG00000290709
EXOSC6 FCSK PHLPP2 AC009097.4 PMFBP1 ZFHX3 ZNRF1 AC099508.1 ENSG00000280152 AC009054.2 TMEM231 AC025287.2 LINC01229 MAFTRR LINC01227 AC040169.3 MBTPS1 ENSG00000260018 ENSG00000261471 CRISPLD2 AC018695.9 COX4I1 EMC8 FENDRR MTHFSD
FLJ30679 C16orf95 C16orf95-DT ENSG00000270385 BANP ENSG00000260420 IL17C LOC101927793 AC135782.3 LOC128462377 AC092120.1 ENSG00000287351 ENSG00000200084 CPNE7 DOC2B ABR AC144836.1 MYO1C TLCD2 MIR22HG RPA1 SMYD4 DPH1 HIC1 LOC101927839
MNT TRPV3 UBE2G1 MYBBP1A PSMB6 ZNF594 ZNF594-DT KIAA0753 LOC122526780 TXNDC17 MED31 C17orf100 RNASEK-C17orf49 SLC16A11 ASGR1 PHF23 ELP5 CTDNEP1 AC113189.1 CHRNB1 SENP3 MPDU1 MPDU1-AS1 FXR2 WRAP53
TP53 KDM6B CNTROB TRAPPC1 ENSG00000214999 ENSG00000288993 VAMP2 TMEM107 ENSG00000266824 NDEL1 GAS7 HS3ST3A1 CENPV UBB ZNF287 ENSG00000225442 FLCN ENSG00000264187 NT5M MED9 DRG2 ALKBH5 FLII MIEF2 SLC5A10
AC007952.4 SNORD3D ALDH3A2 ALDH3A1 TMEM11 TMEM11-DT AC068418.1 ENSG00000263368 LYRM9 ENSG00000266202 AC015917.2 SLC46A1 H3P41 RPL23A SNORD42B NUFIP2 TP53I13 ENSG00000290082 AC104564.5 RNF135 AC138207.4 MIR4725 MIR365B ENSG00000266718 MYO1D
MYO1D-DT SLFN13 ENSG00000267321 RDM1 ENSG00000275688 CCL15 ZNHIT3 DUSP14 ENSG00000289110 ARHGAP23 SRCIN1 FBXL20 AC005288.1 CDC6 TNS4 ENSG00000279775 AC019349.1 P3H4 ODAD4 ATP6V0A1 COASY TUBG1 RETREG3 TUBG2 AC100793.2
PTGES3L-AARSD1 RUNDC1 PTGES3L LOC124904138 ETV4 LOC124904009 GRN GPATCH8 PLCD3 ACBD4 EFCAB13 ENSG00000263293 AC018521.3 CBX1 SNX11 HOXB2 HOXB-AS1 TTLL6 NXPH3 AC027801.3 ENSG00000253102 AC005920.1 AC005920.3 UTP18 ENSG00000263096
LOC101927557 VEZF1 ENSG00000280233 TSPOAP1-AS1 LOC124904154 AC025048.7 PPM1D TBX2 AC005746.2 ENSG00000267280 METTL2A ACE STRADA ERN1 ENSG00000289957 TEX2 SMURF2 RGS9 PSMD12 ENSG00000267472 PRKAR1A ABCA5 SOX9-AS1 BTBD17 RAB37
FDXR MRPL58 SLC16A5 GRB2 MIR3678 SMIM5 ERLN WBP2 UBALD2 LOC105274304 MXRA7 AC111182.1 AC111182.2 TMC6 BIRC5 TMEM235 PGS1 SCAT1 ENSG00000262772 AC120024.1 ENSG00000290024 ENSG00000263154 AC110285.5 ENSG00000289182 MAFG-AS1
AC132938.6 NARF NARF-AS2 AC124283.1 MIR4525 FN3K COLEC12 TYMS ENSG00000176912 YES1 AP000894.4 DLGAP1-AS6 DLGAP1 L3MBTL4 RAB12 TWSG1 TWSG1-DT TUBB6 LDLRAD4 MIR4526 ANKRD20A5P CYP4F35P RBBP8 AC090912.1 MIR4741
NPC1 TTC39C TTC39C-AS1 ASXL3 ENSG00000267642 ZNF397 LINC01902 MYO5B CXXC1 SMAD4 ENSG00000289868 MBD2 TCF4 ATP8B1-AS1 ZNF532 LMAN1 KDSR KDSR-DT ENSG00000279221 LOC100421257 ZNF516 ZNF516-DT ENSG00000276397 AC027575.2 NFATC1
ENSG00000279397 RBFA AC090360.1 PARD6G-AS1 PLPP2 MADCAM1 PRTN3 CFD MED16 RNU6-9 SBNO2 STK11 CIRBP-AS1 ENSG00000279488 GAMT UQCR11 ENSG00000267059 ATP8B3 IZUMO4 MOB3A AP3D1 PLEKHJ1 SF3A2 MIR6789 LINGO3
AC006538.1 SGTA THOP1 GNA11 DOHH MFSD12 AC005786.2 AC016586.1 EBI3 FSD1 STAP2 FUT5 RFX2 ALKBH7 TNFSF9 RPL7P50 PEX11G STXBP2 AC008763.1 ENSG00000269711 CTXN1 ENSG00000269139 CERS4 RAB11B MIR4999
RAB11B-AS1 ZNF558 MBD3L1 AC008734.2 ENSG00000196605 PIN1 PIN1-DT SHFL DNMT1 MIR4322 ICAM4 ICAM3 KRI1 ENSG00000267082 ENSG00000289985 ZNF823 ZNF441 ZNF440 ENSG00000196826 ZNF564 ENSG00000269693 AC018761.3 JUNB LYL1 AC011446.3
MRI1 ENSG00000267582 IL27RA AC022098.2 PRKACA LOC124904642 ASF1B ADGRL1-AS1 ADGRL1 ENSG00000266913 GIPC1 AKAP8L WIZ CLEC4OP ENSG00000288618 AC008764.7 ENSG00000279748 F2RL3 USE1 NR2F6 ENSG00000269095 USHBP1 ABHD8 PLVAP UNC13A
SNORA68 KCNN1 PIK3R2 ENSG00000268173 AC005759.1 PDE4C ENSG00000241464 LRRC25 FKBP8 HOMER3 ENSG00000269019 GATAD2A LPAR2 ZNF101 ENSG00000266904 ZNF56P ZNF430 C19orf12 ENSG00000289030 PDCD5 ENSG00000289378 CEBPA CEBPA-DT AC008738.5 CEBPG
GARRE1 UBA2 LOC124904695 ENSG00000271049 ZNF302 ENSG00000279329 GRAMD1A ENSG00000269303 LGI4 ENSG00000221857 FXYD1 ENSG00000279619 FXYD5 ENSG00000288731 ENSG00000289246 GAPDHS AD000090.1 IGFLR1 SYNE4 CAPNS1 LINC00665 ZNF567 ENSG00000225975 ZNF790-AS1 ZNF420
AC010632.1 ZNF383 ZNF875 ZNF571 SPINT2 ENSG00000269547 ZFP36 TIMM50 DLL3 ZNF546 MAP3K10 AC118344.1 TGFB1 B9D2 RPS19 ARHGEF1 ATP1A3 ENSG00000285505 ENSG00000268643 ENSG00000213904 ZNF575 ZNF576 SRRM5 ZNF428 ZNF283
MIR4531 CBLC TOMM40 ENSG00000267282 APOC1 ERCC1 FOXA3 HIF3A ENSG00000269151 PPP5D1P AC093503.2 FKRP MEIS3 LIG1 ZSWIM9 ODAD1 SPHK2 RPL18 SEC1P BCAT2 CGB2 CGB7 ENSG00000283251 NTF4 AC008687.3
ENSG00000283663 HRC PTH2 COX6CP7 FUZ MYH14 NR1H2 ENSG00000142539 GARIN5A EMC10 SHANK1 CTU1 ENSG00000268889 ENSG00000269181 SIGLEC6 ZNF175 SIGLEC5 SIGLEC14 ZNF841 ZNF28 ZNF468 ZNF321P AC010328.1 ZNF525 VN1R103P
PRPF31 TFPT MBOAT7 LENG8 LENG8-AS1 ENSG00000235181 AC010327.8 DNAAF3-AS1 PTPRH BRSK1 COX6B2 SSC5D ZSCAN5A-AS1 ZNF470 ZNF470-DT PEG3 MIMT1 ZIM2 ZIK1 ZNF154 ZNF586 ZNF417 ENSG00000269476 ZNF132 ENSG00000269473
ZNF446 AC012313.7 ENSG00000269032 TRAPPC12 AC108488.1 ENSG00000236790 ADAM17 ENSG00000271855 ENSG00000243491 TAF1B AC104794.4 HPCAL1 NOL10 RN7SL832P KCNF1 GREB1 NTSR2 AC106875.2 AC009486.2 OSR1 TTC32 ENSG00000271991 APOB KLHL29 ADCY3
MAPRE3 AGBL5 OST4 PREB GCKR FOSL2 WDR43 CLIP4 DPY30 ENSG00000288937 TTC27 LTBP1 LINC03063 CYP1B1 CYP1B1-AS1 ENSG00000271443 SRSF7 GEMIN6 COX7A2L KCNG3 SPTBN1 LOC107985767 ENSG00000289855 UGP2 ENSG00000289943
PELI1 LINC02245 LINC01829 ETAA1 APLF FBXO48 MXD1 AC016700.3 LINC01816 C2orf42 EXOC6B EGR4 TTC31 CCDC142 AC005041.3 TGOLN2 ENSG00000290110 MAT2A TMEM150A REEP1 RMND5A RNF103-CHMP3 CD8A ENSG00000266931 ANAPC1P2
AC092651.3 MRPS5 ZNF2 ENSG00000289685 LINC03052 ENSG00000291126 DUSP2 AC012307.1 ARID5A ANKRD39 MGAT4A AC079447.1 C2orf15 NPAS2 ENSG00000289077 TBC1D8 TBC1D8-AS1 CNOT11 LINC01159 TSLIG2 ENSG00000272994 AC108058.1 EDAR MERTK IL1RN
MIR1302-3 ENSG00000287165 WASH2P SLC35F5 INSIG2 TMEM177 RNU4ATAC ENSG00000265451 NIFK BIN1 AC068282.2 POLR2D HS6ST1 TEKT4P3 PTPN18 LINC03124 GPR39 LYPD1 QTMAN-AS1 QTMAN RND3 ARL5A FMNL2 AC074099.1 MARCHF7
AC009961.1 RBMS1 MIR4785 TANK FIGN FASTKD1 HAT1 DLX1 ENSG00000232788 ENSG00000289296 WIPF1 CHN1 HOXD13 LINC01116 LINC01117 FKBP7 ITGA4 ENSG00000234595 NCKAP1 FAM171B GULP1 AC006460.1 HECW2-AS1 PGAP1 ANKRD44
ENSG00000225979 COQ10B TYW5 MAIP1 CFLAR-AS1 ALS2 FZD7 AC069148.1 SNORD70B NBEAL1 ABI2 AC080075.1 KLF7 MIR7845 CREB1 ENSG00000223725 LOC105373854 IDH1 IDH1-AS1 RPE ENSG00000288732 SPAG16 ENSG00000196096 BARD1 SNHG31
FN1 ENSG00000230695 MARCHF4 SMARCAL1 ENSG00000235042 IGFBP2 ARPC2 TMBIM1 AC021016.3 NHEJ1 ENSG00000290093 RESP18 ASIC4 AC009955.2 FARSB FAM124B CUL3 DOCK10 SCYGR1 ENSG00000279964 SP100 CAB39 DGKD USP40 ARL4C
SH3BP4 AC112721.2 AC012076.1 ILKAP AC093802.2 MAB21L4 RBCK1 SNRPB ENSG00000256566 NOP56 MIR1292 IDH3B ENSG00000228293 MRPS26 ITPA ENSG00000289494 RPL21P2 SMOX PRNP TMX4 ENSG00000229766 JAG1 MACROD2 ENSG00000273998 RRBP1
ENSG00000280229 INSM1 FOXA2 LINC00656 NXT1 CST9 GINS1 ID1 BCL2L1-AS1 RNA5SP481 POFUT1 PLAGL2 ASXL1 COMMD7 ENSG00000285382 DNMT3B ACTL10 CHMP4B ZNF341-AS1 DYNLRB1 MAP1LC3A TRPC4AP EDEM2 AL356652.1 NDRG3
BLCAP TGM2 SNHG17 SNORA71D SNHG11 SACK1D LPIN3 CHD6 L3MBTL1 ENSG00000277611 TOX2 NCOA5 SLC9A8 PELATON RN7SL672P LINC01429 ZFP64 ENSG00000291067 ENSG00000225806 NELFCD ENSG00000285091 CTSZ ENSG00000130703 LAMA5 ENSG00000275437
CABLES2 LOC105372710 GATA5 SLCO4A1 AL357033.1 DIDO1 LOC105372725 TNFRSF6B ENSG00000273154 ENSG00000273047 ZNF512B C20orf204 MYT1 NPBWR2 C21orf91 MIR155HG APP APP-DT ADAMTS1 ENSG00000156273 TIAM1 TIAM1-AS1 HUNK EVA1C CFAP298
CFAP298-TCP10L IFNAR2 ENSG00000223799 IL10RB MORC3 AP000692.2 DSCR9 KCNJ6 ENSG00000205622 GET1 GET1-SH3BGR MIR6508 B3GALT5 B3GALT5-AS1 MX1 LINC01679 MIR6070 AP001062.3 AP001062.1 KRTAP10-4 ENSG00000236382 BX322557.2 COL18A1-AS2 AP001469.3 CECR2
AC007666.2 MICAL3 DGCR5 ENSG00000283366 MRPL40 TBX1 COMT DGCR8 MIR3618 MIR1306 ENSG00000290950 ENSG00000285314 UBE2L3 PPIL2 RNA5SP493 ENSG00000289564 ENSG00000227710 UPB1 ADORA2A-AS1 GUCD1 LRRC75B BCRP3 ENSG00000284233 SGSM1 KIAA1671-AS1
TPST2 ENSG00000289489 RHBDD3 EWSR1 AP1B1 ENSG00000290778 THOC5 LIF LIF-AS2 CASTOR1 SEC14L4 OSBP2 MORC2-AS1 FBXO7 TIMP3 LARGE1 Z82215.1 MYH9 TXN2 CSF2RB CYTH4 MICALL1 KDELR3 TOMM22 ENSG00000228274
RPS19BP1 EP300 MIR1281 LINC01315 SERHL CYB5R3 SULT4A1 SAMM50 UPK3A ATXN10 CDPF1 ENSG00000289858 PKDREJ TTC38 MIR3667HG BRD1 AL022328.1 CR559946.2 NCAPH2 LMF2 TYMP ENSG00000289947 KLHDC7B-DT KLHDC7B CPT1B
RPL23AP82 RABL2B ARL8B PRRT3-AS1 PRRT3 ENSG00000272410 RAF1 ENSG00000290072 NUP210 AC090953.2 KAT2B UBE2E2 UBE2E2-DT THRB ENSG00000228791 ENSG00000265028 ENSG00000272554 OSBPL10 ZNF860 TRIM71 TRANK1 GOLGA4-AS1 MYD88 GORASP1 TTC21A
MIR6822 EIF1B ENTPD3-AS1 RPL7AP83 CCK AC018358.1 ZKSCAN7 CLEC3B CCRL2 CCR5AS ALS2CL TMIE CCDC12 SETD2 ENSG00000227398 DHX30 MAP4 CDC25A ZNF589 NME6 ENSG00000289043 ENSG00000164053 AC134772.1 TREX1 SHISA5
SLC26A6 P4HTM MIR191 USP19 C3orf62 INKA1 SEMA3F HYAL1 TUSC2 WDR82 STAB1 PRKCD SPATA12 IL17RD AC137936.1 FHIT PTPRG SCAANT1 PSMD6 PRICKLE2 MAGI1 KBTBD8 AC020655.1 AC112219.2 SHQ1
FAM86DP LINC02018 CGGBP1 C3orf38 ST3GAL6 ENSG00000239445 DCBLD2 AC091212.1 ENSG00000184220 FILIP1L NIT2 NFKBIZ PLCXD2 CCDC80 GTPBP8 AC074044.1 AC108693.2 GSK3B WDR5B ENSG00000242531 WDR5B-DT SLC49A4 ALDH1L1 ALDH1L1-AS2 CHST13
PRR20G MIR7976 GATA2 CFAP92 CNBP LOC105374101 HMCES AC137695.3 FAM86HP PIK3R4 ENSG00000250129 MRPL3 LOC105374114 BFSP2-AS1 EPHB1 MSL2 FAIM FOXL2 FOXL2NB PXYLP1 ENSG00000249540 ZBTB38 PLSCR1 AC108751.4 RNF13
AC117386.2 ENSG00000289086 SERP1 EIF2A P2RY1 ENSG00000289409 RNA5SP146 RARRES1 LOC100287290 ENSG00000206120 MECOM TERC Telomerase-vert LRRC34 LRRIQ4 SEC62 FHL1P1 LINC02068 ECT2 ENSG00000240429 B3GNT5 MCF2L2 ABCC5 AP2M1 MIR1224
THPO MASP1 LOC101929130 CLDN1 IL1RAP LOC102724877 XXYLT1-AS2 RN7SL36P ENSG00000224769 RN7SL738P ENSG00000232065 AC024560.1 AC024560.5 LRCH3 ZNF141 ENSG00000251535 AC079140.6 ENSG00000242686 SLC49A3 DGKQ IDUA AC147067.1 FGFR3 RPL7AP29 LRPAP1
STX18-AS1 MSX1 S100P ENSG00000279859 RNA5SP152 ACOX3 FAM86MP AC105916.1 WDR1 BST1 TAPT1 TAPT1-AS1 KLHL5 WDR19 ENSG00000249207 RFC1 LIAS RPL9 RHOH RBM47 BEND4 ENSG00000285454 DCUN1D4 SNORA26 GSX2
KIT SRD5A3 ENSG00000288695 CRACD AASDH ENSG00000269921 SRP72 ENSG00000289393 REST IGFBP7 IGFBP7-AS1 AC111197.1 PF4V1 MTHFD2L AC093677.2 CDKL2 NUP54 ENSG00000286074 SOWAHB SEPTIN11 ENSG00000289586 ENSG00000289379 SCD5 PKD2 AC131944.1
ENSG00000289034 PYURF PIGY PIGY-DT TSPAN5 EIF4E AC019131.1 AF213884.3 SLC9B1 CXXC4-AS1 LEF1 TIFA ALPK1 UGT8 USP53 ENSG00000178636 EXOSC9 CCNA2 LARP1B LINC02615 NOCT CLGN TBC1D9 ENSG00000273472 NOAZFP
GAB1 ZNF827 ARHGAP10 TMEM154 ENSG00000288637 MND1 TLR2P1 MAP9 GUCY1A1 CTSO TMEM144 TKTL2 KLHL2 LINC02275 SAP30 AC093849.3 LINC02268 SPATA4 SPCS3-AS1 AGA WWC2 WWC2-AS2 WWC2-AS1 CDKN2AIP ING2-DT
LINC02363 ENSG00000286256 MIR3945HG CFAP97 RNU6-1055P F11-AS1 MTNR1A ENSG00000272297 LRRC14B ZDHHC11B LOC124906471 BRD9 TRIP13 AC122719.3 ENSG00000248949 ENSG00000288549 LOC100419318 CCT5 ATPSCKMT CMBL DNAH5 ANKH ENSG00000272057 BASP1 BASP1-AS1
GOLPH3 ENSG00000272086 TTC23L TTC23L-AS1 SKP2 LMBRD2 SLC1A3 GDNF OXCT1 ENSG00000248668 AC034222.2 CCL28 TMEM267 AC114956.3 PARP8 ARL15 ENSG00000288957 MIR449C ANKRD55-AS1 PLK2 RAB3C ERBIN MAST4 ENSG00000229666 MARVELD2
MAP1B ENSG00000285804 BTF3 ENSG00000272525 HEXB FAM169A ENSG00000271714 GCNT4 ANKRD31 ENSG00000242198 RPS23 RASA1 TMEM161B TMEM161B-DT MEF2C-AS2 RPS18P7 AC008799.2 ARRDC3 NR2F1-AS1 ENSG00000289274 GPR150 AC008840.1 ENSG00000250362 ELL2 AC104123.1
ERAP1 ENSG00000272523 ENSG00000289260 FER PJA2 STARD4 STARD4-AS1 CDO1 PRR16 ENSG00000248752 C5orf63 ENSG00000279446 AC011416.3 GDF9 UQCRQ SKP1 PPP2CA ENSG00000270177 PCBD2 ENSG00000279799 HNRNPA0 PKD2L2 ENSG00000250159 REEP2 SPATA24
UBE2D2 PSD2-AS1 ENSG00000250692 HBEGF APBB3 SLC35A4 MIR6831 CD14 IK NDUFA2 MIR3655 ENSG00000288892 HDAC3 ARAP3 ENSG00000289478 DELE1 SPINK9 ENSG00000249669 PDGFRB TCOF1 CD74 ENSG00000289970 GALNT10 NIPAL4 ENSG00000285868
THG1L FABP6 CCNJL SLU7 MIR3142HG ENSG00000253348 FBXW11 ENSG00000288799 STK10 SH3PXD2B ENSG00000289170 SFXN1 AC139493.2 FAF2 FGFR4 LMAN2 DBN1 DOK3 COL23A1 ZFP2 RUFY1 MAML1 LINC00847 HEIH EXOC2
ENSG00000271727 AL357054.4 SERPINB9 ENSG00000288840 ENSG00000270504 FAM50B RPS25P7 AL138831.2 ENSG00000288904 PRP4K AL138831.1 PPP1R3G NRN1 ENSG00000279368 TFAP2A EDN1 PHACTR1 ENSG00000237786 CD83 DEK CDKAL1 SOX4 ENSG00000260455 LOC105374971 MRS2
CARMIL1 H4C3 ENSG00000216331 H4C6 H3C9P HCG11 LOC105374988 H4C9 ENSG00000290032 ZNF184 AL021918.5 H4C11 ENSG00000286819 Z98745.2 SCAND3 HCG15 AL662791.1 HLA-F ENSG00000225864 HLA-F-AS1 ENSG00000227758 ENSG00000273340 AL645939.5 ENSG00000288805 IER3
HLA-C SNORA38 ENSG00000291302 ABHD16A SNORD48 ENSG00000244255 PSMB8-AS1 PSMB8 HSD17B8 MIR219A1 RING1 ENSG00000288751 HCG25 ENSG00000289975 B3GALT4 PHF1 ZBTB9 ENSG00000274259 PACSIN1 TCP11 SRPK1 ENSG00000216412 CMTR1 ENSG00000204110 KCNK5
KIF6 TOMM6 TRERF1 TBCC CRIP3 LRRC73 YIPF3 ENSG00000231881 HSP90AB1 CDC5L ENSG00000216835 EFHC1 PAQR8 ELOVL5 AL034374.1 LINC01564 LRRC1 LRRC1-DT ENSG00000231441 CGAS MTO1 MYO6 MEI4 PHIP AL356776.2
ELOVL4 LOC124901351 ORC3 RARS2 CNR1 BEND3 SOBP SNX3 ENSG00000286562 CDC40 GTF3C6 SLC16A10 TRAF3IP2 ENSG00000236347 MARCKS LINC02880 CALHM6 CEP85L MAN1A1 AL078600.1 RNF217 TPD52L1 HEY2 TRMT11 ECHDC1
PTPRK ENSG00000289190 L3MBTL3 CCN2 LINC01013 VNN1 RPS12 SLC2A12 PDE7B MAP3K5 ENSG00000220412 ARFGEF3 TXLNB RNA5SP221 AL138916.1 TAB2 GINM1 PCMT1 ULBP2 CCDC170 EZR-AS1 LINC02901 RSPH3 TAGAP ENSG00000288845
ACAT2 SOD2-OT1 MRPL18 AL133538.1 SFT2D1 LOC100289495 CEP43 Z94721.1 ENSG00000272980 Z94721.3 AL356123.1 LINC01558 LINC00242 ENSG00000227508 LINC03014 LINC03015 MICALL2 ENSG00000225981 LOC107986760 ENSG00000288792 RADIL RBAK RBAK-RBAKDN ZNF890P ENSG00000188365
AC093620.1 LINC02983 FBXL18 AC004895.1 ZNF12 CRPPA SP4 ENSG00000290069 KLHL7 ENSG00000230658 FAM221A AC006026.3 PALS2 ENSG00000290106 ENSG00000253552 HOXA4 HOXA9 CREB5 ENSG00000235669 AC005154.3 ENSG00000281039 ENSG00000228015 SEPTIN7 SEPTIN7-DT EPDR1
YAE1-DT YAE1 GLI3 HECW1 AC005537.1 LOC124901619 YKT6 ZMIZ2 SEPTIN7P2 ENSG00000291208 IGFBP1 IGFBP3 AC004869.2 LINC03211 IKZF1 DDC NIPSNAP2 PHKG1 ENSG00000272693 CRCP ENSG00000290090 TPST1 LOC105375344 AUTS2 NSUN5
BUD23 DNAJC30 LIMK1 GTF2IRD2B PMS2P3 SNORA14A ENSG00000289059 YWHAG GSAP MAGI2 SEMA3D ELAPOR2 DPY19L2P4 STEAP1 MTERF1 LOC112267986 LRRD1 CASD1 CCZ1P1 TECPR1 TMEM130 PDAP1 BUD31 ZKSCAN5 CASTOR3P
EPO UFSP1 ACHE ZNHIT1 COL26A1 SH2B2 NAPEPLD DPY19L2P2 DUS4L COG5 DUS4L-BCAP29 ENSG00000233705 DLD TMEM168 GPR85 CAV1 ENSG00000004866 ST7-OT4 ST7-AS1 ENSG00000273596 ENSG00000288635 KCND2 ING3 CPED1 CADPS2
CCDC136 AC011005.4 UBE2H ENSG00000244036 CEP41 MESTIT1 MKLN1 MKLN1-AS AGBL3 RNU6-1272P ZC3HAV1L KLRG2 NDUFB2 NDUFB2-AS1 SSBP1 WEE2-AS1 EPHB6 GSTK1 TPK1 PDIA4 ENSG00000288997 ZNF862 AC004877.1 GIMAP2 ENSG00000289052
KCNH2 FASTK TMUB1 ENSG00000239911 KMT2C XRCC2 ENSG00000236408 PAXIP1-DT ENSG00000217825 LOC105375594 ENSG00000229365 ZNF596 ENSG00000223508 AC004908.2 TDRP ERICH1 ARHGEF10 MIR4659B PRAG1 FAM167A TRMT9B RNU6-842P VPS37A CNOT7 MTUS1
PSD3 CSGALNACT1 INTS10 POLR3D MIR320A PPP3CC PDLIM2 EGR3 ENSG00000253125 RHOBTB2 RHOBTB2-AS1 TNFRSF10B TNFRSF10B-AS1 CHILL1 TNFRSF10A TNFRSF10A-DT NKX3-1 PPP2R2A TRIM35 PTK2B MIR3622B ENSG00000279302 MIR3622A TEX15 MAK16
AC084024.3 LETM2 GOLGA7 PLAT THAP1 ENSG00000286837 CEBPD ENSG00000286878 SNAI2 ENSG00000288761 AC064807.3 RGS20 RNU6ATAC32P TGS1 TMEM68 CHCHD7 PLAG1 BPNT2 UBXN2B YTHDF3 ENSG00000270673 MTFR1 PDE7A ENSG00000272192 AC084082.1
MCMDC2 SLCO5A1 SLCO5A1-AS1 MSC-AS1 MSC STAU2-AS1 LY96 HNF4G TPD52 PAG1 SLC10A5 ZFAND1 CA13 ENSG00000258256 WWP1 WWP1-AS1 MMP16 ENSG00000253553 C8orf88 RUNX1T1 CIBAR1 CIBAR1-DT TMEM67 GEM RAD54B
MTERF3 PTDSS1 CPQ LAPTM4B STK3 ANKRD46 YWHAZ NACA4P RAD21 RAD21-AS1 MIR3610 EXT1 TNFRSF11B TAF2 AP005717.2 SACK1A RN7SKP155 PCAT2 MIR1204 MIR1207 LOC124902026 ASAP1 EFR3A TMEM71 ENSG00000289316
ENSG00000225259 AGO2 ENSG00000280303 JRK LY6E ENSG00000247317 LY6S-AS1 ENSG00000272172 AC067930.3 MIR4664 SACK1H IQANK1 NRBP2 ENSG00000204791 GPAA1 ADCK5 AC084125.3 ZNF251 KANK1 RFX3 ENSG00000232104 ENSG00000288963 PDCD1LG2 ERMP1 AL354707.1
MPDZ AL162386.2 MLLT3 FOCAD-AS1 CDKN2A SMU1 RECK GLIPR2 CLTA FRMPD1 RNU7-124P ALDH1B1 ENSG00000291061 ENSG00000229273 GLIDR APBA1 AL162412.1 PTAR1 LOC101927234 GNAQ CEP78 ENSG00000289440 TLE1 TLE1-DT GKAP1
LOC124900638 AL353743.2 KIF27P2 GOLM1 CKS2 ENSG00000229694 LOC105379829 ENSG00000290644 ZNF484 NINJ1 PHF2 ZNF169 LINC02603 FBP1 AL590705.1 ENSG00000254483 SUGT1P4-STRA6LP NANS ENSG00000277465 STX17 ENSG00000255145 NIPSNAP3B ENSG00000289987 RPL31P43 CTNNAL1
PALM2AKAP2 LPAR1 DNAJC25 DNAJC25-GNG10 LRRC37A5P ENSG00000225513 SUSD1 POLE3 C9orf43 AL138895.1 AL137024.1 TRIM32 ASTN2 PSMD5 RN7SL187P LHX2-AS1 RPL35 PPP6C RABEPK MAPKAP1 AL356309.1 ENG ST6GALNAC6-1 EEIG1 CIZ1
MIR3154 GOLGA2 SWI5 SPOUT1 LRRC8A KYAT1 PTPA ENSG00000204055 ENSG00000179082 LINC01503 AL353803.4 LOC105376292 UBE2V1P4 C9orf78 USP20 NCS1 ASS1 ENSG00000289933 QRFP AIF1L ENSG00000289000 NTNG2 SETX SURF1 SURF2
SLC2A6 LINC02846 DKFZP434A062 CARD9 ENSG00000289701 NOTCH1 NALT1 MIR4674 EGFL7 MAMDC4 PTGDS ENSG00000284341 SAPCD2 TPRN MRPL41 CACNA1B P2RY8 ENSG00000169084 ZBED1 GYG2 ARSL STS PUDP MIR4767 CLCN4
HCCS HCCS-DT ARHGAP6 MSL3 ENSG00000282840 OFD1 TRAPPC2 GPM6B ASB9 CA5B ZRSR2 CTPS2 SYAP1 REPS2 PDHA1 ACOT9 PCYT1B TSPAN7 MID1IP1 AF241728.2 ENSG00000288856 MED14 ENSG00000234636 SLC9A7 ELK1
SLC38A5 RBM3 AC115618.1 WAS PQBP1 TIMM17B WDR45 ENSG00000280116 MAGIX CCDC22 USP27X-DT USP27X CCNB3 FAM120C USP51 ENSG00000288739 NBDY FAAH2 OPHN1 LOC105373244 DLG3 INGX CITED1 PBDC1 ITM2A
ARMCX2 GPRASP3 BEX3 TCEAL3 TMSB15B ENSG00000231728 ENSG00000288597 RBM41 PRPS1 ENSG00000289923 ACSL4 ENSG00000289365 PLS3 ENSG00000279601 ZBTB33 CHCHD2P1 STAG2 ENSG00000232412 UTP14A ENSG00000235189 ELF4 MBNL3 LINC00629 SMIM10 RTL8A
SMIM10L2A SLC9A6 HTATSF1 MAMLD1 CD99L2 ENSG00000224963 DUSP9 ENSG00000232725 IRAK1 MIR718 TKTL1 TEX28 FLNA PLXNA3 UBL4A CLIC2 ENSG00000291215 ENSG00000225880 LINC01128 ENSG00000230021 LINC02593 AL645608.7 AL645608.1 LOC100288175 AL645608.8
LINC01342 MIR429 AL390719.2 TNFRSF18 TNFRSF4 AL162741.1 UBE2J2 AL139287.1 INTS11 CPTP TAS1R3 MXRA8 RN7SL657P ATAD3A SSU72 SSU72-AS1 ENSG00000269737 SLC35E2B ENSG00000290854 CFAP74 PRKCZ PRKCZ-DT LOC124903824 ENSG00000269896 ENSG00000289610
ENSG00000227589 TP73 GFOD3P C1orf174 LINC01134 RPL22 GPR153 MIR4252 AL031848.1 NOL9 TAS1R1 THAP3 DNAJC11 Z98884.1 TNFRSF9 SLC2A7 SLC2A5 CLSTN1 ENSG00000280113 CTNNBIP1 LZIC NMNAT1 AL357140.2 CASZ1 DISP3
DRAXIN RNU5E-1 AL021155.5 KIAA2013 RNU6-777P RPL10P17 LOC124900427 TMEM51-AS2 AL031283.3 ENSG00000224321 AL355994.3 HSPB7 EPHA2 ENSG00000227959 ENSG00000291077 ENSG00000237276 AL109627.1 SZRD1 RNU1-1 AL137802.2 ENSG00000285853 ENSG00000290849 LOC107985101 LOC105376805 CROCC
PADI2 MIR4695 ALDH4A1 HTR6 UBXN10 PLA2G2C ENSG00000226664 CAMK2N1 ENSG00000289402 ASAP3 RPL11 FUCA1 IFNLR1 GRHL3 ENSG00000232298 MIR4425 ENSG00000261349 ENSG00000259984 LDLRAP1 AUNIP AL033528.2 PDIK1L ZPLD2P CD52 ENSG00000289452
ZDHHC18 GPN2 TRNP1 FGR ENSG00000279443 TRNAU1AP YTHDF2 ENSG00000289291 TMEM200B AL357500.1 LINC01756 MATN1-AS1 LINC01778 LOC400748 SNRNP40 ZCCHC17 SERINC2 EEF1A1P46 ENSG00000229167 CCDC28B MTMR9LP ENSG00000290045 HDAC1 FAM229A BSDC1
FNDC5 TMEM35B ENSG00000284773 TFAP2E-AS1 AGO4 AGO1 AGO3 AL139286.2 ADPRS EVA1B STK40 OSCP1 AL596257.1 MIR6732 FHL3 MIR3659 ENSG00000284623 AL354702.2 MACF1 RNA5SP44 OXCT2P1 OXCT2 RNU6-1237P ENSG00000213172 SMAP2
RIMS3 CITED4 ENSG00000204060 ENSG00000287587 CLDN19 ERMAP ZNF691 ZNF691-DT CFAP144 HYI HYI-AS1 ST3GAL3 ENSG00000236200 ENSG00000226804 DMAP1 RNF220 HPDL KLHL27 RAD54L LRRC41 UQCRH ENSG00000225779 ENSG00000290081 STIL FOXD2
TRABD2B LINC02808 RNF11 EPS15-AS1 EPS15 ENSG00000224680 ORC1 PRPF38A TUT4 AL591167.1 SHISAL2A ENSG00000233664 ZYG11B RPS13P2 ENSG00000230953 MAGOH MAGOH-DT GLIS1 LOC124900439 CDCP2 MIR4422HG OMA1 AL035411.3 ENSG00000237352 FGGY
HSD52 ATG4C ENSG00000286429 ROR1-AS1 AL445205.1 CACHD1 ENSG00000234784 AL357078.2 RN7SL854P PDE4B SGIP1 IL23R IL12RB2 RNU6-387P ENSG00000238139 ANKRD13C ANKRD13C-DT LINC03102 CTH PTGER3 ZRANB2 ZRANB2-DT NEGR1 AL513166.1 LRRIQ3
FPGT FPGT-TNNI3K AC099786.3 ACADM ENSG00000230863 ENSG00000233099 FUBP1 RNA5SP22 AL353651.1 ADGRL2 AL157944.1 ENSG00000233008 SAMD13 ENSG00000249237 ENSG00000240520 SPATA1 GNG5 DDAH1 AC092807.3 COL24A1 SELENOF HS2ST1 LMO4 BARHL2 HFM1
BTBD8 RNU4-59P RN7SKP123 ARHGAP29-AS1 ALG14 LINC01787 MIR137HG MIR137 MIR2682 ENSG00000233557 PLPPR5 PLPPR5-AS1 AGL VCAM1 SLC30A7 DPH5 DPH5-DT S1PR1 ENSG00000225938 VAV3 VAV3-AS1 HENMT1 AL160171.1 TAF13 ENSG00000251484
GNAI3 ENSG00000290117 GSTM3 EPS8L3 AHCYL1 SLC6A17 ENSG00000273373 KCNA10 LRIF1 AL360270.3 DENND2D CHI3L2 RAP1A CTTNBP2NL ST7L CAPZA1 RHOC MAGI3 SYT6 LOC100421116 DENND2C TSPAN2 ENSG00000233730 MAB21L3 LINC01762
WDR3 GDAP2 SPAG17 LOC105378930 LOC105378933 AL139420.2 WARS2 WARS2-AS1 ZNF697 RNVU1-19 AC253572.2 AC244453.2 RNVU1-15 ENSG00000233586 AC246785.3 RNVU1-14 AC245014.3 AC245014.1 NBPF20 RNVU1-31 PEX11B GNRHR2 ACP6 RNVU1-27 NBPF9
ENSG00000206828 LINC00869 LOC124904411 H3C13 H2BC18 SV2A CA14 AC242988.1 APH1A C1orf54 ADAMTSL4 RN7SL600P CTSS AL590133.1 MLLT11 GABPB2 AL592424.1 SEMA6C ENSG00000289288 PI4KB AL391069.3 CELF3 RIIAD1 AL450992.3 KRT8P28
S100A11 LCE2B LCE2A LCE1B ILF2 NPR1 AL513523.4 AL513523.3 JTB JTB-DT RAB13 ENSG00000285641 RPS27 ENSG00000278694 MIR4258 ADAM15 ASH1L ASH1L-AS1 DAP3 YY1AP1 ENSG00000203761 LAMTOR2 PMF1 PMF1-BGLAP BCAN
ENSG00000272068 KIRREL1 SLAMF8 SNHG28 LOC124904434 CFAP45 IGSF8 PEA15 RNU4-42P LY9 CD244 USF1 ENSG00000289121 B4GALT3 FCGR2A FCRLA FCRLB ATF6 ATF6-DT DDR2 MIR3658 LOC112268276 ENSG00000234142 ENSG00000227907 RCSD1
AL031733.2 GPR161 ENSG00000288139 PRRX1 ENSG00000231424 METTL13 DNM3 AL031599.1 RC3H1 RC3H1-DT KIAA0040 C1orf220 ABL2 MR1 AL354953.1 SMG7 SMG7-AS1 C1orf21 C1orf21-DT EDEM3 NIBAN1 PTGS2 ENSG00000273129 ENSG00000232212 LOC107985241
RGS2 DENND1B C1orf53 ENSG00000287989 ENSG00000236278 GPR25 PKP1 TNNI1 LOC124904582 MIR5191 IPO9 IPO9-AS1 ENSG00000223774 ENSG00000234678 ENSG00000232296 PTPN7 LGR6 ENSG00000236439 RABIF ENSG00000229652 PRELP ATP2B4 LAX1 AL592146.1 PPP1R15B
ENSG00000288934 NUCKS1 ENSG00000285417 CR1 CR1L CD46P1 ENSG00000289071 PLXNA2 ENSG00000287046 TRAF3IP3 RNU5A-8P ENSG00000283952 ENSG00000288738 AL606468.1 ATF3 ENSG00000237980 KRT18P12 KCNK2 ESRRG ENSG00000270708 RPL7AP81 MTARC1 HLX HLX-AS1 ENSG00000289142
AL513314.1 HHIPL2 TAF1A TAF1A-AS1 TLR5 LOC124904522 CAPN2 SEPTIN7P13 ENSG00000291068 NVL CNIH4 ENSG00000286719 AC099066.1 TMEM63A SDE2 ENSG00000289341 ACBD3 LIN9 MIR5008 ARF1 MRPL55 ENSG00000224566 GUK1 OBSCN-AS1 LOC101927401
H2BC27P RNA5S12 ENSG00000290037 AL160004.1 URB2 TAF5L C1orf198 ENSG00000223393 FAM89A GNPAT FSAF1 TSNAX TSNAX-DT TSNAX-DISC1 ENSG00000287856 AL353052.1 KCNK1 ENSG00000289305 RPS15P2 AL355472.2 AL161640.1 LINC02961 LNCATV ARID4B GGPS1
LYST AL139161.1 GPR137B AL359259.1 LOC105373220 FMN2 KMO EXO1 ENSG00000288723 BECN2 LINC02774 AL451007.2 C1orf202 ENSG00000229112 ENSG00000230813 RPL7AP82 ENSG00000235021 ENSG00000227953 ZNF695 LINC02897 OR2B11 OR2T7 ENSG00000229703 ENSG00000276520 PGBD2
